Organism: Homo sapiens
Source: ChEA3 tissue library, urinary
Content: genes co-expressed with the factor in samples of this tissue

Co-expressed genes (300):
RP11-294C11.8, PRSS3P2, OR4Q1P, ZNF519P3, OR11J5P, AC171558.3, RP11-294C11.3, AC171558.1, ZNF734P, VCX3B, RP11-928F19.3, RP11-294C11.1, RP11-294C11.9, GUSBP12, OR11K1P, RP11-175E9.2, POTEA, RARRES2P8, RP11-507K13.4, RP1-212G6.4, RP11-294C11.10, TERF1P5, RP11-436P7.2, ZNF680P1, LPAR4,
RP11-124D9.1, RP11-566F5.2, CTC-535M15.1, WBP1LP8, AC136352.2, HAUS6P3, SLC25A38P1, OSTCP2, KB-67B5.12, QRSL1P2, AC019129.1, EIF3LP1, TMEM14DP, OR7E163P, PPP4R3C, PRPF38AP2, RP11-170L3.5, RBBP4P5, RP11-15H20.2, FANCD2P2, FGFR3P6, MTCO3P10, RPS15AP36, CH507-210P18.3, RPL37AP1,
GXYLT1, RP11-420K14.1, YME1L1P1, RP11-15P13.1, CTD-2290P7.1, RPL7AP71, RPS7P12, AC002519.6, RP11-160C18.5, RPSAP65, SALL1P1, ZNF479, SRP68P2, CTC-308K20.3, CTD-2319I12.3, ACTL7A, HNRNPA1P32, PIP5K1P2, KRT18P65, RP11-757H14.2, SLC25A5P3, VCX, RP11-478B9.3, RPL7P21, CTC-463N11.1,
RP11-157D18.2, TWF1P1, XRCC6P3, CHCHD2P9, ARL5AP4, RP11-351I21.7, BICD1P1, THAP12P8, RP11-300D11.3, ZNF229, RBMXP2, RPL27AP8, PRPS1L1, BMP6P1, PCMTD1P2, RP11-182N22.7, ZPR1, HNRNPABP1, RPL9P28, VCL, ZNF726, RP11-175P19.2, OR4H6P, SLC35G3, XXBAC-BPG248L24.10,
IPO7P1, CTC-303L1.1, RP11-332G1.1, UBE3AP2, RP11-317N8.4, SMIM13, RPL21P110, E2F6P3, VDAC1P1, AC103563.3, FAM231B, OR3A2, RP11-1217F2.22, RP11-565J7.1, H3P44, AC010878.3, CTD-2272G21.2, RP11-613H2.2, RPL5P20, RPS2P35, IGLVV-58, PRSS2, NEFH, RP11-249L21.4, MKI67P1,
RPS24, ARB2BP, REXO1L8P, RPL3P12, LL22NC03-30E12.13, RPL12P4, HSPA8P4, CTBP2P4, PAICSP5, GS1-259H13.7, ZNF733P, WIZP1, AL022397.1, C2orf69P1, RP11-540B6.2, SPANXN1, HNRNPLP1, HSPA8P11, PAICSP4, RP5-874C20.7, PCDHA14, HNRNPA1P65, MAFF, RP11-1360M22.2, OR3A1,
BMPR1AP2, RP13-228J13.6, AC073055.2, OR1R1, RP11-294C11.11, SMIM17, SPCS2P3, RPL7P24, VTI1BP2, HNRNPA1P45, OR1AC1P, RPS4XP8, CLDN1, RPS3AP30, RP11-395C3.1, CTC-559E9.12, RP11-738O11.13, AC092664.1, RP11-419L20.2, VN1R28P, NOP56, VCX3A, LRP12, AMIGO2, NUTM2HP,
RP11-983G14.5, RP11-535M15.2, RP11-536C10.12, AC078899.1, DRC10, HNRNPKP2, RP11-10F11.3, SINHCAFP3, LL0XNC01-221F2.2, TMEM178B, RPL5P9, RP11-113I24.1, FSTL5, MMD, CCNJP1, PRSS1, NPM1P27, KRT18P38, OR11J2P, EEF1A1P19, RP11-561O4.1, MEIOB, RPL15P3, RP11-293B20.2, KHSRPP1,
RPS4XP1, STRADBP1, RHOQP2, RP11-25H11.1, RP11-1217F2.21, NF1P9, PLEKHF1, SYT14, HSPA8P5, HMGA2, HNRNPA1P27, FRG1FP, CYP51A1P2, DUSP5P1, GUSBP10, BP-2171C21.4, UBASH3B, PPIF, KDM1B, MICB, AC015688.3, SLN, UNC13A, SMAD5, IGHVIII-11-1,
KNOP1P4, RP11-561N12.2, FAR2P3, ATF6B, ISM1, AC084219.2, PPM1AP1, RP11-397J20.1, KRT8P7, DGKZP1, CTB-88F18.2, EEF1A1P14, KCTD9P1, GTPBP2, RP11-144L1.8, MTND4P4, ZNF614, RP11-69M1.3, ZNF724, RP11-536P16.5, TMEM254, OGFRL1, RP11-810K23.6, DCAF13P3, CTC-455F18.3,
ZNF239, RP11-244F12.1, HSP90B1, GPR158, UBBP2, NCOR1P2, CTAGE9, RAD21L1, SSTR3, URI1, HSPA8P9, GTF3C4, RP11-876N24.1, RP11-49C9.2, HNRNPKP3, LDHAL6FP, CEP250, SMCO2, NHS, MAGEA2B, OR7E130P, RFPL4AP5, GPR156, SOCS4, THAP12,
TTTY25P, NABP1, USP50, PDZD8, YOD1, RP11-1029M24.1, CTSLP4, MTCYBP29, ZNF723, SYCP2, RP11-598P20.3, FOXE1, RP11-374M1.9, PSAT1P1, ZFP28, OTUB2, GLULP3, RP11-420K14.2, RBM17P4, RP11-378G13.2, EPHB1, RP11-153F5.3, JADE3, RPS2P4, IRX4

Transcription factor: ZNF560 (zinc finger protein 560)
